Organism: Homo sapiens
Source: KEA3, Cheng.KSIN library
Content: kinase-substrate interactions compiled by Cheng and colleagues

Substrates (28):
CHEK2, H2AX, TP53, POU2F1, LIG4, XRCC6, XRCC4, RPA2, POLR2A, TDP1, SRF, AKT1, WRN, HNRNPU, FUS, AIRE, VCP, IRF3, HSP90AA1, DCLRE1C, NFKB1, PDX1, XPA, XRCC5, NHEJ1,
XRCC1, RAG2, CASP2

Kinase: PRKDC (protein kinase, DNA-activated, catalytic subunit)
